# SREBP-SCAP complex

Organism: Macaca mulatta
Source: Gene Ontology annotations
Aspect: cellular component
Evidence codes: IBA biological aspect of ancestor; IEA electronic annotation

A protein complex formed by the association of sterol regulatory element binding protein (SREBP) and SREBP-cleavage-activating protein (SCAP) in the ER membrane; in the absence of sterols, the SREBP-SCAP complex is packaged into COPII vesicles and travels to the Golgi apparatus to be processed.

Genes annotated directly (3):
- SREBF1 (sterol regulatory element binding transcription factor 1): part of, IEA
- SREBF2 (sterol regulatory element binding transcription factor 2): part of, IEA
- SCAP (SREBF chaperone): part of, IBA; IEA

Identifier: GO:0032936
Synonyms: Sre1-Scp1 complex
Parent terms: is a membrane protein complex
